hsa-miR-142-3p (part 2 of 2)
Homo sapiens, DIANA-TarBase v9

Targets supported by Microarrays, RNA-Seq, continued:
- CDCA4 (cell division cycle associated 4)
- CNIH4 (cornichon family member 4)
- COPS7A (COP9 signalosome subunit 7A)
- CTTN (cortactin)
- DCBLD2 (discoidin, CUB and LCCL domain containing 2)
- DCUN1D4 (defective in cullin neddylation 1 domain containing 4)
- DPY19L4 (dpy-19 like 4)
- FAM177A1 (family with sequence similarity 177 member A1)
- FOXF2 (forkhead box F2)
- GOLGA1 (golgin A1)
- GOLGA5 (golgin A5)
- GPD1L (glycerol-3-phosphate dehydrogenase 1 like)
- ITGAV (integrin subunit alpha V)
- MORF4L1 (mortality factor 4 like 1)
- NETO2 (neuropilin and tolloid like 2)
- RIPOR1 (RHO family interacting cell polarization regulator 1)
- RPE (ribulose-5-phosphate-3-epimerase)
- SACK1D (scaffolding CK1 anchoring protein D)
- SLC30A9 (solute carrier family 30 member 9)
- SLC49A4 (solute carrier family 49 member 4)
- SYPL1 (synaptophysin like 1)
- TEX2 (testis expressed 2)
- TSPAN3 (tetraspanin 3)
- TSPAN6 (tetraspanin 6)

Targets supported by Microarrays, RNA-Seq, qCLASH (3):
GOLGA4, DCTN4, SLC35F5

Targets supported by Microarrays, qCLASH (1):
LRRC1

Targets supported by PAR-CLIP (833):
N4BP2L2, FYN, GPR82, TNRC6A, TBCC, ATG10, KDM4A, MYO1G, SLC35B1, SLC25A30, MINDY2, HTT, PIAS1, AREL1, TMOD2, ZBTB6, DUSP16, DYNC2LI1, FAM234A, CLCN6, CDKN1B, MTG2, TTBK2, CCDC18, SIX4,
RORA, TSC2, RHBDF1, DDR2, TRIM71, RNF19A, RESF1, NF1, VPS13B, MYH11, HARS1, ATRX, NME1-NME2, CHST10, CHN1, CCDC6, TMEM102, EGLN1, DHX57, FECH, HECTD2, VKORC1, KRTCAP2, MBD6, RAB8B,
KLHL14, CMC2, GABRA2, C4orf46, SAMD4B, NPRL2, BACH2, GBP2, ETV6, S1PR1, ARMH4, VGLL4, TMTC1, LITAF, STIL, DCAF10, NFKBIA, TCF20, CIITA, ZNF322, CASP1, HEATR5B, TRRAP, FAM124A, MARK2,
POU2F1, ZNF512, HACD4, ATXN7-1, CASTOR2, H2BC26, ANK2, CBX4, PRKCD, COX20, AL590132.1, NRROS, H4C16, ATAT1, ZMYM3, TRIM4, PRR14L, TOMM5, CHD5, MED1, BCL9, LMO4, MOSMO, NDEL1, LYST,
NFATC2, CREBRF, FBXO41, PBX1, SBNO2, PER1, AGO3, HGF, CREB5, SEMA7A, ALG11, ITSN1, EIF4E2, ZBTB34, ZNF568, GFPT1, PTPN23, BCORL1, NCOR1, ZNF121, CREB3L2, QSOX1, OTOGL, ZBTB1, MAP3K20,
MTMR9, ZMYND8, ARFGEF1, POPDC2, GATM, SLC25A46, ZNF616, CHM, KLHL15, ZNF808, KMT2A, ZNF776, EMC9, ABHD5, ZNF623, TOR1AIP2, CEP192, RARS2, GSE1, KLC2, ZNF420, TRIM25, CRNKL1, FLI1, MED14,
ACAP2, KMT2E, ARHGEF26, WASHC4, PPIC, CSNK1G3, SAMSN1, TEFM, ACAD8, KCTD7, TCF12, PEX26, ZNF385D, ARHGAP1, RARG, FNIP1, CSGALNACT2, HIPK1, CDC42EP4, TMEM192, SCAF11, MYO1E, FOXK1, HIVEP1, LATS2,
KMT2C, KLC1, FOXP1, GNE, ADK, VPS54, LIMD1, BLTP3B, ETS2, GALNTL6, WNT3, CEP104, PPP1R21, PCIF1, RAB11FIP1, STAG1, CISH, TTN, JAK2, PTK7, PHAF1, ZNF551, SECISBP2L, OXR1, SPAG1,
PPP2R5E, TMEM65, PCGF2, UTP23, BRD10, MLX, SRGAP2C, BIVM-ERCC5, MARCHF8, MAK16, PIK3R5, SUN1, CCND3, ENC1, SETD5, ATG4D, RCC1L, SLC39A9, NSD3, LLPH, NCF2, NCK2, TSPAN12, CREB1, MEF2D,
EMP1, HELB, ZNF250, L3MBTL3, BBS12, RNF125, EEF1AKMT4, EMC4, ZNF793, FAM222B, CALCOCO1, IFI35, PEG10, ZNF596, LZIC, TMEM181, DIAPH3, FRS2, CNNM1, AMBRA1, GBP1, EP300, DPH1, SAMD8, KIF1A,
ENSG00000285253, UTP20, H2BC4, IGLL1, LNX2, ASXL2, JMJD6, LOC128125822, FNTB, ZNF28, ZNF410, SP3, TNFSF10, FYRD1, SRP54, SLC23A2, MSC, SLC35G1, SMARCA2, PTPN7, ZNF518A, BKGD, DDHD1, PELI1, CRBN,
LRRC57, TNFSF14, KCNG3, MYLIP, COA5, WDPCP, DCAF7, KLF3, P2RX4, NFYC, ZKSCAN1, RAB23, VPS33A, SLC25A32, TENT4A, LONP2, CDKL5, LRRC8B, RFX7, MED28, USP31, POM121C, ARNT, ZNF721, AAK1,
RAB12, FXR1, GPR63, VCPIP1, TMEM62, RNF157, SLA, REST, FANCC, TMEM222, DPH6, MYRFL, ZNF526, ABHD18, PFKL, MAP3K4, UBR4, VPS39, CLIP1, IGLL5, PLA2G12A, FBXO45, PNMA5, TEX10, MOB3A,
RBM27, PLAG1, ZFP69B, ZC3H12C, TSC1, NDUFAF2, TTF2, RNF31, ATP11B, SNX16, LZTS3, KLC4, USP12, H2BC3, TCF7L2, NCOA2, ZNF268, PPP2R1B, SNTB2, COL24A1, PCDH18, EIF2B4, SLC16A14, ARK2N, PIP4K2A,
PARP9, CUL2, WIPF2, POMK, ZNF107, MCTP2, LNPEP, RCOR2, INTS8, GLIS2, ERCC6L2, DCLRE1C, PPP1R1C, TGIF2, NECTIN3, STXBP5, ZNF414, ZNF83, DMXL2, EXOC4, RCOR3, TRAPPC2L, BTBD8, RHOG, GUF1,
ARID4B, H2AC21, PDE8A, ATF2, SALL3, RAPH1, FERRY3, ZNF766, RIC1, IPCEF1, ZNF624, ASH2L, CD200R1, AHCYL2, BIRC3, NEIL3, CHD4, OAZ2, UBE3A, SYNE3, SDF2, PRKAA1, CTNND1, TUT7, NFIC,
RPP38, GATAD2B, PALS1, TBCK, EXT2, TIMP3, PLXNB1, MAP3K13, MAP4K3, CEP63, FLVCR1, RSF1, SPRY2, ACBD5, LACTB2, TBL1XR1, E2F2, TNFRSF1A, PMS1, SPECC1L, WDR36, DNAJB1, CD2AP, FAABTP, SLC35A1,
ZFX, RREB1, HSPG2, PCDH9, HEATR3, TRAPPC6B, IFI44L, LARP1B, NRIP1, ANKRD52, MED8, MEX3C, ZNF292, MMS22L, PTAR1, HSBP1, KAT2B, ZFP1, RETREG2, ISG20, BOD1L1, TMEM168, ADAM17, ELF2, NIPBL,
KRAS, TUBGCP4, VPS50, IRF4, TIAM1, KMT2D, NAA30, SNX25, EXOC1, EXOSC8, MET, BTNL9, KANSL1, KLHL20, SSH2, MLXIP, HECW1, FIGN, SLC11A2, VAV2, LOC114841035, CRLF3, ERMARD, SEMA4B, ACOT2,
FAM117A, TTC33, NFYB, ZDHHC12, NEK7, TIPARP, KNTC1, MUC5B, DUS2, ZNF561, PARPBP, MARK4, CTDSPL2, ACVR2A, OTUD4, USP54, HBP1, ATG16L1, ZNF100, INTU, ANKRD28, POMT2, CEP295, APPBP2, ATG7,
PABPN1, CLDND1, RNF141, COG3, SAMD9, ELL, LMBRD2, SFMBT1, OGFRL1, FAM167A, PPARD, PIK3R3, ZNF850, MEF2A, EPSTI1, USP46, SGPP1, PATZ1, FBRSL1, ERO1A, BACH1, RBMS2, MBNL2, B4GALT1, RAP1GAP2,
PRKCA, KBTBD2, SART3, MEX3B, ZYG11B, BRWD1, GLCE, IFFO2, ZFYVE9, ELL2, RAF1, KIF2A, SMCO2, DMXL1, ETFRF1, ZBTB38, KIAA0040, RASA2, ERBIN, MSANTD4, SERPINH1, RAG1, ACTL6A, FARS2, C1orf50,
PRDM1, TNRC18, HS2ST1, RERE, POF1B, HEATR6, GREM1, AP1S2, TMEM184C, ZRANB1, GJA4, TBC1D2B, PACRGL, TBC1D13, WDR12, HECTD4, RABGAP1L, KCTD13, LRCH3, TMEM39B, PROK2, ATOSA, HYKK, BTG1, CNOT4,
PLPP3, DSE, ACVR1, PRDM2, SKIL, MGA, TMEM11, ZFP62, KDM4B, FBXO33, DCAF13, CCNYL1, HDAC10, ZEB2, MON2, MTMR6, TBCCD1, KAT6A, LY75, FMN1, ELF1, PEX19, LTA, STIMATE, TLCD1,
ATP13A3, PARP15, PGM3, GHR, TIMM21, USP27X, OR5P2, SLC15A3, SNAP23, PAWR, NOL12, ADAT2, GGA3, SESTD1, RPS6KC1, ZNF678, FNBP1, ARSB, BTBD7, SETD7, SERAC1, POLA1, USP3, CARMIL1, TMEM245,
BNIP2, OSBPL9, MGAT4A, SYMPK, KLF7, IFRD1, ZNF765, MYO19, LUZP1, RAB18, TBL2, CITED2, SEC24D, AGO2, SESN1, WDR37, ERCC4, TET2, SLC25A44, FUT4, SUOX, JCAD, VAPA, ZNF845, TMTC2,
BLOC1S3, ZCCHC24, IKZF2, ZBTB41, LIMA1, ZEB1, PDE4D, ATG2B, POLQ, VPS45, UBN2, ALG10, EPB41L4A, GCNT4, TMLHE, POLR1C, AUTS2, GPATCH8, MTA3, DIP2A, ATG3, GM2A, GEMIN2, JMJD1C, EDRF1,
WDR33, ZNF576, TRIM13, ELOVL1, TRIM24, INPP4A, CAST, DCUN1D1, PRKAG1, GLCCI1, MARK3, ZNF445, NHLRC2, PDE4B, ARID4A, FSD1L, PPP1R12A, FBXO30, ZNF438, IL7, GAB1, RAB21, DIDO1, CDK7, SOCS5,
TNIP2, PITX2, ERC1, ARHGEF2, HDIP1, USP6NL, GPN2, SMAD3, PHF6, ENSG00000284292, SCAMP2, HOXB4, ZBTB10, PCNX1, SEC22C, PABIR1, RCHY1, DNAH17, HAPSTR1, POLDIP3, KNL1, LOC112694756, NAB1, SLC12A2, ZNF462,
SNX13, POLR1D, LATS1, NAALADL2, ROGDI, PIK3R1, KDM7A, CACNA1B, C1orf52, FNDC3B, SMAD2, DCP2, VPS13A, RIT1, DNAJB5, MFHAS1, COL19A1, MAP3K11, PSD4, CMTM4, KATNBL1, MATR3, SEC24B, CDC73, CHMP7,
C2CD2, WHAMM, FSTL5, ABTB2, DEMA1, AGO1, HIBCH, FAM43A, RPS6KA3, ATXN1L, ZNF266, RAI1, PIGA, EBF1, MED19, MAGI1, WDR5B, ACSL1, ARMCX5-GPRASP2, MTUS1, ALG10B, TAPBP, LYRM2, AFF2, PTCD3,
ZNF722, PRKAB2, NRP1, AAR2, ACTN1, CENPE, PHF13, ZNF675, EIF5AL1, ADNP2, CMPK2, PCLO, KATNAL1, FGL2, USP34, RAD51D, GCLM, TRAF4, NDUFAF6, SH3YL1, LRPPRC, CPT2, MARCHF9, MAPK13, ACVR2B,
GTF2A1, C2orf76, SLAMF1, VEZT, PCF11, SAMTOR, PELO, GCNT1, JADE3, RASSF4, RSRP1, APC, RNF111, SLC7A11, ZNF33A, NMI, PPP4R1, TAF8, NAPG, SPPL2A, PAM, H2BC9, MBIP, HOXB7, TATDN2,
IRF1, PHF12, SIPA1L1, ZNF217, SCN2A, ENTPD1, PPTC7, KRIT1

Targets supported by PAR-CLIP, RNA-Seq (30):
ELK3 ROCK2 MMD VMP1 RASA1 CSRNP1 QKI WWTR1 RASSF3 CLCN5 EEA1 TPD52 ITGA3 PITPNM3 AKT1S1 SGMS1 RC3H2 XIAP CSRP1 FAM114A1 ITPR3 TGFBR2 ACSL4 AMMECR1 PLK3
PCGF3 PRC1 IL6ST RNF7 BCL2L1

Targets supported by PAR-CLIP, RNA-Seq, qCLASH (2):
CASK, FBXO21

Targets supported by PAR-CLIP, RNA-Seq, qCLASH, sRNA-Seq (3):
SCD, CDK16, LRRC59

Targets supported by PAR-CLIP, RNA-Seq, sRNA-Seq (30):
PPP3R1 NR1D2 SC5D PAFAH1B2 CERS6 TMEM167A HMGB1 PSMD11 COLGALT1 RAB2A FBXO28 CRK KIF5B CNOT6 STAU1 IRAK1 KHSRP RTN4 EI24 KDELR2 C5orf15 SLC25A23 SLIRP CLTA PDZD8
VAMP3 MARCKS RNF126 ATP6V1A RTL8A

Targets supported by PAR-CLIP, qCLASH (25):
ANKHD1-EIF4EBP3 ARHGEF12 ATAD5 ATP11A BIRC6 BST2 BTG2 CHD2 DPYSL2 EFR3A EIF4A1 ENSG00000254692 GATAD1 GRK2 HIC1 IGF1R KAT7 KRT10 LGR4 PNRC1 RGL2 TENT4B TET3 TMEM127 TMF1

Targets supported by PAR-CLIP, qCLASH, sRNA-Seq (29):
- KDM3B (lysine demethylase 3B)
- DHX33 (DEAH-box helicase 33)
- PABPC4 (poly(A) binding protein cytoplasmic 4)
- EIF3A (eukaryotic translation initiation factor 3 subunit A)
- QARS1 (glutaminyl-tRNA synthetase 1)
- PPP1CC (protein phosphatase 1 catalytic subunit gamma)
- UBQLN1 (ubiquilin 1)
- MT-ATP6 (mitochondrially encoded ATP synthase 6)
- HSPA1B (heat shock protein family A (Hsp70) member 1B)
- FARSB (phenylalanyl-tRNA synthetase subunit beta)
- BAZ2A (bromodomain adjacent to zinc finger domain 2A)
- WNK1 (WNK lysine deficient protein kinase 1)
- MT-ND5 (mitochondrially encoded NADH dehydrogenase 5)
- VPS26A (VPS26 retromer complex component A)
- TMPO (thymopoietin)
- THOC2 (THO complex subunit 2)
- PCBP1 (poly(rC) binding protein 1)
- PKN2 (protein kinase N2)
- EEF2 (eukaryotic translation elongation factor 2)
- MDM2 (MDM2 proto-oncogene)
- CCAR1 (cell division cycle and apoptosis regulator 1)
- SDHC (succinate dehydrogenase complex subunit C)
- HSP90AA1 (heat shock protein 90 alpha family class A member 1)
- SEC61A1 (SEC61 translocon subunit alpha 1)
- MKI67 (marker of proliferation Ki-67)
- ZCCHC3 (zinc finger CCHC-type containing 3)
- CKS2 (CDC28 protein kinase regulatory subunit 2)
- CALM1 (calmodulin 1)
- PSMD1 (proteasome 26S subunit, non-ATPase 1)

Targets supported by PAR-CLIP, sRNA-Seq (423):
HSP90B1, KDM5C, FBXW11, NUP205, DLST, ZHX1, ADNP, PPIB, TOP2A, MAZ, EIF3D, URI1, NUCLEOLIN, RPL15, METAP1, KIF20A, RAD23B, UBAP2L, POM121, HAX1, PRPF39, EAF1, GTF3C4, GPKOW, SAP18,
BAZ1B, NDUFS1, MINDY3, SSR2, RARS1, AFF4, XPO5, PPP4R3A, FAM91A1, LARP1, DLX2, PSME1, MARCHF5, PRPF40A, CDC42, PIP5K1A, COQ3, PPP4R2, NOL11, ZC3H15, HNRNPR, PREPL, ANKRD17, RMND5A, SEC31A,
PSMG1, MTF2, G3BP2, ARPP19, TMBIM6, SEPTIN10, NAE1, CDK2, ACTG1, GMFB, IQCB1, NUP153, OBI1, CRKL, IARS1, YWHAH, PPP2R2A, UBE2D3, YY1, EXOC8, TFRC, CS, FOXM1, MSANTD7, EIF3L,
RTN3, SS18, MELK, RBBP5, FIGNL1, SH3PXD2A, PES1, MTPN, GYS1, USP48, CHERP, THRAP3, FAM199X, POGK, IREB2, PPIL1, IDH1, GOPC, ERGIC3, RACGAP1, DRG1, OCRL, ACIN1, DNTTIP1, FUBP3,
WDR48, COPB1, TRUB1, RAB35, STAG2, NFRKB, SMARCAD1, BYSL, ZC3H7A, KPNB1, SF3B1, NUP155, RLIM, FEM1B, ARL6IP5, CCNA2, BAG6, SMIM15, NOL7, IKBIP, OTUD5, USP1, OGA, FAM8A1, CAP1,
SLC16A1, NIFK, ZNF664, ZFR, PPIF, ME1, ARL2BP, HNRNPUL1, NAA50, CLPP, ETF1, PPP1R15B, FAM32A, ENOPH1, PRRC2C, CHMP5, SF3B3, ZNF770, CKAP5, CCAR2, SYNCRIP, LAMP2, RBM39, S100A11, PKM,
NAA15, RNF11, ATP5MJ, KAT2A, CEP57, OSBPL11, DDX21, DSP, NDUFAF3, TAF15, CAND1, NPLOC4, SARAF, LAPTM4A, SELENOI, DCP1A, RBM38, XPO7, C1GALT1C1, TMEM161A, PGRMC2, CPSF6, PFKM, HCFC1, UBE3C,
MSH6, RPL28, PTBP3, USP22, DNAJA3, ADD3, UBP1, VPS29, DAP3, AURKA, CCNT1, NOC3L, TTLL12, TGS1, TYMS, EIF4E, SH3GL1, NSDHL, RNF181, DBI, EEF1B2, NFATC2IP, UBE2J1, CSTF2, IDH3B,
SLC38A1, PRPS1, NUP98, DKC1, DDX3X, PSMD2, PGK1, SP1, CPSF7, DCAF16, PAF1, TIPRL, RPA1, AP2B1, MYCBP2, YWHAG, GADD45A, QSER1, STIP1, BUB3, PLCG1, HSPD1, CUL1, E2F3, RBBP7,
RBM15B, SUZ12, TKT, ACTN4, MTOR, DDX5, FAM168B, BBX, MAP3K7, TP53, SASS6, NUP133, CDC50A, SOCS4, SQSTM1, ARL3, RPL4, NKRF, SKA2, ZFP36L2, VBP1, DYNC1LI2, CNOT1, ATL2, ELP2,
EPRS1, USP33, NTMT1, SCAF4, MIB1, NKAPD1, SRRM2, SCYL1, CDC16, KTN1, CBX3, ASF1A, ZFP91, NDUFC1, BAZ1A, SMAD5, PDCD6IP, RPS23, MAML1, ATP8B2, KIF14, PSMA4, ASCC3, ALCAM, NR2F1,
DTL, PMAIP1, BPTF, TUBA1C, PSMB3, KDELR1, VCP, SNRPD1, RPN1, WDR43, ACTB, PRKDC, MRPL17, PBRM1, UBTD2, SPAG9, AP2M1, NDUFA1, EEF1A1, CCT2, PCNA, KIF1C, DNAJC3, VDAC3, CENPQ,
DIAPH1, IPO5, SMU1, EIF2AK1, DDX6, RRBP1, DCAF12, USF1, XPO1, NSUN2, H3-3B, EIF1AX, PRDM4, GAA, GOT1, NUFIP2, PFDN2, PIM3, OGFOD1, RPL30, PSIP1, BRK1, HNRNPA2B1, TRIP12, PARP1,
MDN1, PRPF3, PRPF8, PLXNB2, PTPRA, SNRNP200, TRA2B, AKIRIN2, RIF1, RBM26, SMC5, POLD1, NME1, HNRNPU, NSD1, LONP1, RAB14, API5, PREB, TMEM179B, TARS1, WDR75, B2M, PUM1, CLSTN1,
IST1, PSMC1, PAPOLA, USO1, SSR1, TARDBP, NBN, IDI1, YTHDF3, EYA3, UBE2N, HNRNPH1, HDAC2, RB1CC1, ZDHHC20, PGRMC1, NCBP1, TIA1, PPP6C, KLHL12, RNF114, MMADHC, LTAP1, AARS1, RACK1,
LIN9, PPT1, RPS11, PSMB2, BRD2, HADHA, USP7, IPO9, HK1, PSME3, SMARCA1, CTNNB1, ILF3, GORASP2, VMA21, PSMB6, CREBZF, MAPRE1, RBFOX2, NR2F2, SRP72, SF3A1, YTHDF2, TLN1, NSF,
EIF4G2, HNRNPK, GOLT1B, CELF1, MEPCE, M6PR, B4GALT3, GNAS, PSMD8, PPP2R1A, DHCR24, EIF5, SEC24C, HELLS, ALAS1, FHL1, PPP6R3, ID3, STOML2, DHX15, EIF2A, MAP4, DDIT4

Targets supported by RNA-Seq (217):
ABCA1, ABLIM3, ACBD3, ADAM19, AIDA, ALDH9A1, AMIGO2, ANKFY1, ANKRD1, ANKRD40, ARAP2, ARC, ARL1, ARL2, ARSJ, ATF3, ATG9A, ATP13A2, BAK1, BMP2K, BNC2, BPGM, BRWD3, BTBD19, CAV2,
CCN2, CD151, CDC25C, CDC34, CDH2, CDK17, CDKN2B, CHAC1, CHMP3, CKAP4, CLDN12, CMTM3, DACT1, DDAH1, DENND6A, DUS4L-BCAP29, DUSP7, E2F7, EEIG2, EIF5A, EMB, ENTPD7, EPHA2, EPHB2, EPN1,
EREG, ERG, F2R, F2RL1, FBLN5, FGF2, FKBP14, FLNC, FOSB, FOXC2, FOXL1, FOXP4, FRMD6, FSTL3, GAS2L3, GFPT2, GLIPR2, GLP2R, GNA11, GNB2, GNPNAT1, GPR180, GPRC5A, GPX1, H4C11,
HAS2, HEATR5A, HES1, HHAT, HHIP, HMGA1, HTATIP2, HTR1D, IGF2BP3, IL11, IMPDH1, ITGA2, ITGB3, ITPK1, JAG1, JUN, JUNB, KCNH1, KCNJ12, KCTD16, KIFC3, KIRREL1, KLF10, KLF4, KRT80,
LBH, LCLAT1, LEPROT, LIFR, LIMS1, LIN7C, LIPG, LPP, LSAMP, LTBP2, LYPD1, LYPLA1, MAFA, MALL, MFSD12, MGLL, MICAL2, MIGA1, MKLN1, MTCH1, MVB12A, MYADM, MYBL1, MYO5A, NAV1,
NECTIN2, NEDD9, NFIB, NR2F6, NT5DC2, NT5E, NTN4, NUCKS1, OSMR, PAQR5, PARVA, PDLIM7, PEA15, PGM2L1, PHLDB1, PID1, PLAU, PLCB1, PLCXD2, PLXDC2, PMEPA1, POC1B-GALNT4, POGLUT3, PPP1R13L, PTHLH,
RAB29, RASSF8, RBMS1, RIMBP3, RPF2, RPRD1A, RTL8C, SAPCD2, SDC4, SERINC5, SERPINE1, SERPINE2, SGMS2, SGTB, SH3BGRL, SHISAL1, SIX2, SLC25A22, SLC26A2, SLC2A1, SLC30A7, SLC39A13, SLC6A9, SMAD6, SMAD7,
SNAI1, SNX18, SOCS1, SOCS6, SPHK1, SPNS1, SRP9, SSX2IP, ST6GALNAC4, STK38L, STS, STX2, STXBP4, SUSD5, TGFB1, TGFB2, TGFBI, TGM2, TINAGL1, TMC7, TNFAIP6, TNFRSF12A, TNFSF15, TOM1L2, TPM1,
TPM4, TRABD2A, TRIM47, TXLNA, UBASH3B, UBE2K, UBE2S, UGT8, UNKL, UXS1, VASN, VCL, WIZ, ZNF286A-TBC1D26, ZNF704, ZNF787, ZYX

Targets supported by RNA-Seq, qCLASH (2):
IER3 PRKAR2A

Targets supported by qCLASH (168):
ACTR3B, ACTR3C, ADAM9, ADGRA3, ALG3, ALG9, AMD1, ANKRD36, ANXA13, AQP1, ATMIN, ATP6V0E1, ATXN2L, BACE2, CAVIN1, CBLC, CCDC50, CCND1, CCSAP, CCT6A, CD2BP2, CD47, CDC25A, CDK6, CDR2L,
CERT1, CFAP298, CNIH1, CNP, COG1, COPB2, COPS2, COXFA4, CPD, CPSF3, CXCL8, CYP4V2, DEPDC1B, DIS3, DOCK9, DSTN, DUSP6, EEF1G, EFCAB14, EFNA3, EIF4EBP2, ELOA, ENSG00000284946, ENSG00000288000, ENTR1,
EXOSC2, FMR1, FOS, FOSL1, GALNT5, GCN1, GET3, GFUS, GGCT, GLS, GOT2, GPALPP1, GPATCH1, GYG1, H1-5, HDAC1, HGS, HSPA8, KBTBD6, KCMF1, KCNN3, KRT19, LSM4, LYZ, MAB21L3,
MAP3K5, MAP4K4, MARCHF6, MAST3, MLH3, MON1B, MRPS23, MSI2, MT-ATP8, MT-CO1, MT-CO2, MT-CO3, MT-CYB, MT-ND1, MT-ND2, MT-ND4, MT-ND4L, MYC, MYO1C, NDUFB5, NDUFS4, NEB, NGLY1, NOP16, NOP56,
NOS1AP, NSA2, NXF1, OXCT1, PANK3, PAXBP1, PCNP, PDXDC1, PLCG2, PLEC, PLEKHG4, POLE3, POLR1F, PPA1, PPP1R37, PRDX2, PRDX3, PRRC2A, PTCH2, PTPN11, RAD50, RAD51C, REEP5, RFC3, RHOQ,
RNF128, RPL19, RPL5, RPS18, RPS27, RTF2, SBF2, SDAD1, SF1, SH3BGRL2, SLC38A2, SLK, SMC3, SNRPC, SNX27, SOX4, SPTLC2, SRSF1, SRSF6, SSH1, STAB2, TBCB, TMEM41B, TNFRSF10B, TOMM70,
TOP1, TPT1, TRAM2, TRIP11, TRPM7, VAC14, XRCC6, YBX1, YBX2, YBX3, ZNF189, ZNF354B, ZNF460, ZNF493, ZNF543, ZNF66, ZNF676, ZZEF1
